# PROCYCLIDINE

Organism: Homo sapiens
Source: DGIdb

Targets (4):
- CHRM4 (cholinergic receptor muscarinic 4): TEND, TdgClinicalTrial
- CHRM5 (cholinergic receptor muscarinic 5): TTD
- CHRM2 (cholinergic receptor muscarinic 2): TEND, TdgClinicalTrial
- CHRM1 (cholinergic receptor muscarinic 1): TEND, TdgClinicalTrial
